# peptide pheromone maturation

Organism: Mus musculus
Source: Gene Ontology annotations
Aspect: biological process
Evidence codes: IBA biological aspect of ancestor

The generation of a mature, active peptide pheromone via processes unique to its processing and modification. An example of this process is found in Saccharomyces cerevisiae.

Genes annotated directly (1):
- Fnta (farnesyltransferase, CAAX box, alpha): involved in, IBA

Identifier: GO:0007323
Synonyms: pheromone processing
Parent terms: is a protein maturation
